# tuberculosis

Organism: Homo sapiens
Source: Alliance of Genome Resources disease annotations
Evidence codes: IAGP association of genotype and phenotype; IDA direct assay; IEP expression pattern; IMP mutant phenotype

A primary bacterial infectious disease that is located in lungs, located in lymph nodes, located in pericardium, located in brain, located in pleura or located in gastrointestinal tract, has material basis in Mycobacterium tuberculosis, which is transmitted by droplets released into the air when an infected person coughs or sneezes.

Associated genes (41):
- PDCD1 (programmed cell death 1): marker, IEP PMID:27865385
- STAT1 (signal transducer and activator of transcription 1): implicated, IAGP PMID:17284226
- HLA-DQB1 (major histocompatibility complex, class II, DQ beta 1): implicated, IAGP PMID:19030725
- IL22 (interleukin 22): marker, IEP PMID:21767990
- KLRK1 (killer cell lectin like receptor K1): marker, IEP PMID:23922903
- IRAK3 (interleukin 1 receptor associated kinase 3): marker, IEP PMID:19535630
- EREG (epiregulin): implicated, IAGP PMID:22170233
- CD209 (CD209 molecule): marker, IEP PMID:21454357 | implicated, IMP PMID:18167547; IAGP
- IL33 (interleukin 33): marker, IEP PMID:25755791
- IL27 (interleukin 27): marker, IEP PMID:25511588
- SLC11A1 (solute carrier family 11 member 1): implicated, IAGP PMID:19863441; IAGP
- BPI (bactericidal permeability increasing protein): marker, IEP PMID:9815247
- RORA (RAR related orphan receptor A): marker, IEP PMID:26407584
- GC (GC vitamin D binding protein): marker, IEP PMID:2432615
- CCL1 (C-C motif chemokine ligand 1): implicated, IAGP PMID:19057661
- HLA-DRB1 (major histocompatibility complex, class II, DR beta 1): implicated, IAGP PMID:19030725; IAGP PMID:17153701; IAGP PMID:21251479
- CYP2B6 (cytochrome P450 family 2 subfamily B member 6): implicated, IAGP PMID:28389387; IAGP PMID:30239753
- TNFRSF1B (TNF receptor superfamily member 1B): implicated, IAGP PMID:20007930; IAGP PMID:17284226
- CD274 (CD274 molecule): marker, IEP PMID:21509782
- HLA-A (major histocompatibility complex, class I, A): implicated, IAGP PMID:19030725
- NRG1 (neuregulin 1): implicated, IAGP PMID:25919455
- CXCL8 (C-X-C motif chemokine ligand 8): marker, IEP PMID:26300588 | implicated, IAGP PMID:32393145
- KIR3DS1 (killer cell immunoglobulin like receptor, three Ig domains and short cytoplasmic tail 1): implicated, IAGP PMID:22426166; IAGP PMID:26542219
- BTNL2 (butyrophilin like 2): implicated, IAGP PMID:20176143
- CYP2C19 (cytochrome P450 family 2 subfamily C member 19): implicated, IAGP PMID:27393733
- CD14 (CD14 molecule): marker, IEP PMID:9815247
- TLR1 (toll like receptor 1): implicated, IAGP PMID:18091991
- TLR6 (toll like receptor 6): implicated, IAGP PMID:18091991
- VDR (vitamin D receptor): marker, IEP PMID:31255688 | implicated, IAGP PMID:18712587
- SPP1 (secreted phosphoprotein 1): implicated, IDA PMID:15863395
- TNF (tumor necrosis factor): marker, IEP PMID:20537163
- IL1B (interleukin 1 beta): implicated, IAGP PMID:17284226
- CHIT1 (chitinase 1): implicated, IAGP PMID:17693102
- HLA-B (major histocompatibility complex, class I, B): implicated, IAGP PMID:19030725
- NFE2L2 (NFE2 like bZIP transcription factor 2): implicated, IAGP PMID:31586142
- CXCL9 (C-X-C motif chemokine ligand 9): marker, IEP PMID:19281538
- LBP (lipopolysaccharide binding protein): marker, IEP PMID:9815247
- IL12RB1 (interleukin 12 receptor subunit beta 1): implicated, IAGP PMID:17284226
- RORC (RAR related orphan receptor C): marker, IEP PMID:26407584
- TLR4 (toll like receptor 4): implicated, IAGP PMID:25928077
- KIR3DL1 (killer cell immunoglobulin like receptor, three Ig domains and long cytoplasmic tail 1): implicated, IAGP PMID:23073291

Associated genes: implicated, IAGP (7):
- CISH (cytokine inducible SH2 containing protein)
- IFNG (interferon gamma)
- IFNGR1 (interferon gamma receptor 1)
- IRGM (immunity related GTPase M)
- SP110 (SP110 nuclear body protein)
- TIRAP (TIR domain containing adaptor protein)
- TLR2 (toll like receptor 2)

Shown not to apply (1):
- BTNL2 : not implicated, IAGP PMID:17347014

Further genes annotated to more specific terms (73):
IL17F, GZMA, TLR9, MIR30A, TREM1, TNC, CD1D, C3, HLA-DPB1, IL17A, IL32, LTA, IL4R, IRAK1, CRP, CD40LG, CYP27B1, CCL2, EGFR, CXCL10, IDO1, DDIT3, ADA2, IL1RN, TAP1,
ADA, IL6R, CCL22, FCGR1A, TLR10, MARCO, CCR2, CCR5, IL23R, PTGDR2, ITIH4, GSTM1, ATF3, IL10, DUSP14, PLAUR, GBE1, GSTT1, IL18, NFKBIA, NOD2, HAVCR2, PDCD1LG2, IFNGR2, SFTPA1,
IL6, AKT1, FOXP3, PTPN22, TAP2, ADIPOQ, GBP5, JUN, CD163, TLR8, IL13, IL15, CD86, NAT2, CCL5, MBL2, CD36, ALOX5, MMP9, ABCB1, CLEC4M, MIF, NOS2

Identifier: DOID:399
Synonyms: Bcg infection, tuberculoid, antibiotic-responsive; Koch's disease; Koch disease; Kochs Disease; mycobacterium tuberculosis; tuberculoses
Parent terms: is a primary bacterial infectious disease; is a Mycobacterium Infections; is a Disease Susceptibility
Child terms with annotated genes: extrapulmonary tuberculosis (18); infantile onset multisystem autoimmune disease 4 (1); ocular tuberculosis (1); pulmonary tuberculosis (91); multidrug-resistant tuberculosis (3)
